MTTP (Homo sapiens): relations recorded in curated interaction databases

MTTP interacts with APOB (IntAct/BioGRID/HPRD) [PMID 9915855, 11358959, 26224785, 27487388]; HNF1A (BIND) [PMID 14988562]; HNF4A (BIND) [PMID 14988562]; HSP90B1 (HPRD) [PMID 9694898]; LRRC31 (BioGRID) [PMID 33005030]; MYC (BIND) [PMID 12808131]; NF2 (BioGRID) [PMID 26549023]; NUP43 (BioGRID) [PMID 26912792]; P4HB (BioGRID) [PMID 23475612]; PDIA2 (BioGRID) [PMID 25108285]; PDIA4 (HPRD) [PMID 9694898]; SNW1 (IntAct/BioGRID) [PMID 30021884]; TAF1 (BIND) [PMID 12808131]; TMPO (BioGRID) [PMID 28902428]; TRIM67 (BioGRID) [PMID 36215168]; UGT2B7 (IntAct) [PMID 24366439].